microRNA set: GO0005125 cytokine activity
Species: Rattus norvegicus
Database: miEAA, miRWalk GO mature

microRNAs (2):
- rno-miR-494-3p
- rno-miR-21-5p
